PD217337
Homo sapiens, Probes & Drugs

Targets (4):
- KMT2A (lysine methyltransferase 2A): biochemical pActivity 4.95
- HRH4 (histamine receptor H4): cellular pActivity 5.24
- MEN1 (menin 1): biochemical pActivity 4.95
- POLB (DNA polymerase beta): biochemical pActivity 4.15
